GO term: acyltransferase activity, transferring groups other than amino-acyl groups
Species: Mus musculus
Database: Gene Ontology annotations
Description: Catalysis of the transfer of an acyl group, other than amino-acyl, from one compound (donor) to another (acceptor).
Identifier: GO:0016747
Synonyms: transferase activity, transferring acyl groups other than amino-acyl groups
Parent terms: is a acyltransferase activity
Child terms with annotated genes: acetyl-CoA C-acyltransferase activity (9); fatty acid synthase activity (1); 3-oxoacyl-[acyl-carrier-protein] synthase activity (2); fatty-acyl-CoA synthase activity (6); glycerol-3-phosphate O-acyltransferase activity (4); phosphatidylcholine-sterol O-acyltransferase activity (1); sterol O-acyltransferase activity (3); fatty acid elongase activity (7); carnitine O-acyltransferase activity (6); acetyltransferase activity (102); palmitoyltransferase activity (38); acylglycerol O-acyltransferase activity (25); serine O-acyltransferase activity (1); malonyltransferase activity (2); succinyltransferase activity (4); lipoyltransferase activity (1); myristoyltransferase activity (12); protein-cysteine S-acyltransferase activity (27); glucosaminyl-phosphatidylinositol O-acyltransferase activity (1); propanoyl-CoA C-acyltransferase activity (1); lipoyl(octanoyl) transferase activity (1); dihydrolipoamide branched chain acyltransferase activity (1); phospholipid:diacylglycerol acyltransferase activity (1); plasmalogen synthase activity (3); 1-alkenylglycerophosphoethanolamine O-acyltransferase activity (4); phosphatidylcholine-retinol O-acyltransferase activity (1); 1-acylglycerophosphocholine O-acyltransferase activity (13); 2-acylglycerophosphocholine O-acyltransferase activity (2); 1-alkylglycerophosphocholine O-acyltransferase activity (3); long-chain-alcohol O-fatty-acyltransferase activity (3); glycine N-benzoyltransferase activity (2); glycine N-choloyltransferase activity (1); retinol O-fatty-acyltransferase activity (3); sphingosine N-acyltransferase activity (7); propionyl-CoA C2-trimethyltridecanoyltransferase activity (1); tRNA N(6)-L-threonylcarbamoyladenine synthase activity (2); protein propionyltransferase activity (3); lysophospholipid acyltransferase activity (21); peptide N-succinyltransferase activity (1); peptide 2-hydroxyisobutyryltransferase activity (2); peptide glutaryltransferase activity (2); 1-acylglycerophosphoethanolamine O-acyltransferase activity (5); 1-acylglycerophosphoserine O-acyltransferase activity (7); omega-hydroxyceramide transacylase activity (1); NAD-dependent protein lipoamidase activity (1); NAD-dependent protein biotinidase activity (1); peptide serotonyltransferase activity (1); peptide dopaminyltransferase activity (1); peptide noradrenalinyltransferase activity (1); peptide histaminyltransferase activity (1); peptide lactyltransferase (CoA-dependent) activity (4); dihydrolipoyllysine-residue glutaryltransferase activity (1); peptide crotonyltransferase activity (3); peptide butyryltransferase activity (3); protein N-acyltransferase activity (59); NAD-dependent protein demyristoylase activity (2); NAD-dependent protein depalmitoylase activity (2); NAD-dependent protein lysine deacylase activity (7); NAD-dependent protein decrotonylase activity (1); bis(monoacylglycero)phosphate synthase activity (1)
Aspect: molecular function
Evidence codes: IBA biological aspect of ancestor; IDA direct assay; IEA electronic annotation; IMP mutant phenotype; ISO sequence orthology; ISS sequence or structural similarity; TAS traceable author statement

Genes annotated directly (27):
- Acnat1 (acyl-coenzyme A amino acid N-acyltransferase 1): enables, IDA PMID:17116739; IBA
- Mboat7 (membrane bound O-acyltransferase domain containing 7): enables, IMP PMID:23472195; ISS; IEA; ISO
- Dgat2l6 (diacylglycerol O-acyltransferase 2-like 6): enables, IEA; IBA
- Plaat3 (phospholipase A and acyltransferase 3): enables, ISS; IBA; ISO
- Pnpla1 (patatin-like phospholipase domain containing 1): enables, IMP PMID:27751867; IBA; ISO
- Pld4 (phospholipase D family member 4): enables, IMP PMID:39423811; ISS (has input 1-oleoyl-sn-glycerol; has input CHEBI:232394; has output (S,S)-bis-(3-oleoylglycero)-1-phosphate(1-); has output glycerol); IEA; ISO
- Keg1 (kidney expressed gene 1): enables, IBA
- Baat (bile acid-Coenzyme A: amino acid N-acyltransferase): enables, IDA PMID:9215542; IBA; IEA; ISO PMID:12239217
- Pla2g15 (phospholipase A2, group XV): enables, IDA PMID:16837646; IDA PMID:20410020; IEA; ISS; 2 more
- Pla2g4c (phospholipase A2, group IVC (cytosolic, calcium-independent)): enables, IEA; ISO
- Plaat5 (phospholipase A and acyltransferase 5): enables, IDA PMID:19000777; IBA; IEA; ISO; 1 more
- Mboat4 (membrane bound O-acyltransferase domain containing 4): enables, IDA PMID:18267071; IDA PMID:18443287; IDA PMID:18669668; IDA PMID:19501572; 4 more
- Pla2g4a (phospholipase A2, group IVA (cytosolic, calcium-dependent)): enables, ISS; IEA; ISO
- Gm4952 (predicted gene 4952): enables, IBA
- Porcn (porcupine O-acyltransferase): enables, TAS; IEA
- Elovl2 (ELOVL fatty acid elongase 2): enables, IDA PMID:11567032
- Acnat2 (acyl-coenzyme A amino acid N-acyltransferase 2): enables, ISS; IBA
- Plaat1 (phospholipase A and acyltransferase 1): enables, ISS; IBA; ISO
- Pla2g4e (phospholipase A2, group IVE): enables, IDA PMID:27399000; IDA PMID:29447909; ISO
- Glyatl3 (glycine-N-acyltransferase-like 3): enables, IBA
- Pld3 (phospholipase D family member 3): enables, IMP PMID:39423811; ISS (has input 1-oleoyl-sn-glycerol; has input CHEBI:232394; has output (S,S)-bis-(3-oleoylglycero)-1-phosphate(1-); has output glycerol; part of positive regulation of intralumenal vesicle formation); IEA; ISO
- Aspg (asparaginase): enables, ISS; ISO
- Elovl6 (ELOVL fatty acid elongase 6): enables, IDA PMID:11567032
- Lrat (lecithin-retinol acyltransferase (phosphatidylcholine-retinol-O-acyltransferase)): enables, IDA PMID:11108736
- Cers2 (ceramide synthase 2): enables, IMP PMID:19801672
- Cers1 (ceramide synthase 1): enables, IMP PMID:21625621
- Lipt1 (lipoyltransferase 1): enables, IMP (part of protein lipoylation; has output Dlat) PMID:31042466; IMP (part of protein lipoylation) PMID:32804083

Genes annotated directly: enables, IEA (63):
Gnpnat1, Nat8f1, Acaa1b, Mogat2, Acaa2, Lcat, Sat1, Gpam, Mboat2, Oxsm, Kat14, Dbt, Lpcat2, Osgep, Soat2, Lpcat1, Naa20, Gpat2, Acat2, Acat1, Awat2, Nat9, Sat2, Acaa1a, Naa80,
Nat8f3, Nat8f4, Naa30, Dgat1, Lpcat2b, Nat8, Acat3, Lpcat3, Lpcat4, Aanat, Satl1, Dgat2, Nat8f7, Mboat1, Nat10, Kat2a, Nat14, Soat1, Naa40, Naa10, Nat8l, Elp3, Osgepl1, Kat2b, Gpat4,
Naa60, Nags, Gnpat, Naa50, Awat1, Scp2, Oacyl, Gpat3, Nat8f2, Hadhb, Mogat1, Naa11, Nat8f5

Further genes annotated to more specific terms (152):
Pafah1b3, Ing4, Cpt2, Agpat1, Alas2, Ncoa3, Prdx6, Tafazzin, Lpgat1, Hadha, Crebbp, Cdyl, Ogt, Bloc1s1, Sptssb, Nmt1, Kat7, Ing3, Pafah2, Sirt7, Glul, Sirt2, Zdhhc23, Brd1, Sptlc1,
Acsm3, Kat8, Zdhhc11, Gm6993, Ykt6, Zdhhc4, Lclat1, Taf1, Zdhhc6, Meaf6, Zdhhc18, Agpat3, Elovl7, Zdhhc9, Tgm2, Chat, Nmt2, Taf10, Cpt1c, Elovl5, Zdhhc2, Pigw, Txnl4a, Zdhhc20, Sirt1,
Mcm3ap, Sptssa, Alas1, Fcor, Nat2, Ep300, Cers3, Pnpla2, Elovl4, Brca2, Zdhhc8, Zdhhc25, Zdhhc19, Atf2, Gtf3c4, Sphk1, Cpt1b, Mcat, Zdhhc12, Cln5, Crat, Hat1, Brpf1, Zdhhc21, Esco2,
Smarce1, Abhd5, Cers6, Ncoa1, Abhd4, Sptlc2, Agpat4, Esco1, Sirt4, Nat1, Gcat, Glyat, Hgsnat, Acsm5, Kat6a, Acsm4, Kat5, Dlst, Zdhhc15, Slc27a3, Nat3, Fasn, Brpf3, Casd1, Prdx6b,
Dlat, Agpat5, Abhd14b, Elovl3, Sptlc3, Sirt5, Phf10, Elovl1, Oga, Sirt6, Atat1, Cers5, Agpat2, Mettl8, Ifnb1, Gtf2b, Tmem68, Zdhhc3, Clock, Cers4, Jade2, Naa15, Tlcd3b, Sirt3, Lipt2,
Zdhhc14, Zdhhc17, Zdhhc13, Pnpla3, Taf9, Jade1, Abhd8, Zdhhc24, Hhat, Zdhhc7, Sh3glb1, Tada2a, Acsm1, Med24, Zdhhc16, Usp22, Zdhhc1, Kat6b, Pnpla5, Pafah1b2, Acsm2, Cpt1a, Zdhhc5, Abhd14a, Crot,
Pdhx, Zdhhc22
